# dme-miR-8

Organism: Drosophila melanogaster
Source: miRecords validated targets

Validated targets (10):
- caly (calypso): PMID 20005803
- Ced-12 (Ced-12): PMID 20005803
- CG32767 (uncharacterized protein): PMID 18824696
- dbo (diablo): PMID 20005803
- Gug (Grunge): PMID 17923093
- Lap1 (Lap1): PMID 20005803
- Lar (Leukocyte-antigen-related-like): PMID 20005803
- ush (u-shaped): PMID 20005803
- Wdr37 (WD repeat domain 37): PMID 20005803
- wls (wntless): PMID 18824696
